CYP8B1
Homo sapiens, miEAA, miRTarBase mature

microRNAs (28):
hsa-miR-6499-3p, hsa-miR-1827, hsa-miR-422a, hsa-miR-4720-3p, hsa-miR-1910-3p, hsa-miR-940, hsa-miR-6511a-5p, hsa-miR-302a-5p, hsa-miR-4468, hsa-miR-4768-3p, hsa-miR-4649-3p, hsa-miR-4695-5p, hsa-miR-2467-3p, hsa-miR-650, hsa-miR-455-3p, hsa-miR-3612, hsa-miR-665, hsa-miR-6808-5p, hsa-miR-4756-3p, hsa-miR-4804-3p, hsa-miR-302f, hsa-miR-6893-5p, hsa-miR-4722-5p, hsa-miR-6516-5p, hsa-miR-6771-3p,
hsa-miR-10a-5p, hsa-miR-6840-3p, hsa-miR-219b-3p
